Gene set: Cushing Syndrome
Species: Homo sapiens
Database: Harmonizome dataset HuGE Navigator Gene-Phenotype Associations
Description: An adrenal gland hyperfunction that is caused by overactivity of the adrenal cortex caused by a tumor of the pituitary gland. (Human Disease Ontology, DOID_12252)
Set type: phenotype
Association: gene-phenotype associations by automated GWAS curation
Measurement: genetic association by text-mining

Genes (16):
ABCB1 ACE ARMC5 DOT1L F2 F5 GNAS HSD11B1 KCNJ5 NR3C1 NR3C2 PDE11A PDE8B PRKACA PRKAR1A VWF
